Relations of Homo sapiens SNORD116-1 in curated interaction databases, through Pathway Commons

SNORD116-1 interacts with HNRNPL (BioGRID) [PMID 28611215]; ILF3 (BioGRID) [PMID 22751105].